Organism: Saccharomyces cerevisiae
Source: TFLink, small-scale evidence

Targets (1):
- SER3 (phosphoglycerate dehydrogenase SER3): northern blot [Yeastract]; PMID 24170807, 16291644

Transcription factor: HFI1 (Hfi1p)
